SPATA2L
Homo sapiens, Harmonizome dataset Pathway Commons Protein-Protein Interactions

spermatogenesis associated 2-like.  (NCBI Entrez Gene Database, 124044)

Link: http://www.ncbi.nlm.nih.gov/gene/124044
Set type: interacting protein
Association: protein-protein associations from low-throughput or high-throughput protein-protein interaction data
Measurement: association by data aggregation

Genes (7):
CAMK2D, CEP192, CYLD, MYO6, OGA, SPATA2, UBC
